# nuclear-transcribed mRNA catabolic process, 3'-5' exonucleolytic nonsense-mediated decay

Organism: Dictyostelium discoideum
Source: Gene Ontology annotations
Aspect: biological process
Evidence codes: IBA biological aspect of ancestor

The chemical reactions and pathways resulting in the breakdown of the nuclear-transcribed mRNA transcript body of an mRNA in which an amino-acid codon has changed to a nonsense codon; occurs when the 3' end is not protected by a 3'-poly(A) tail; degradation proceeds in the 3' to 5' direction.

Genes annotated directly (1):
- DDB_G0277211 (DEAD/DEAH box helicase): involved in, IBA

Identifier: GO:0070478
Synonyms: 3'-5' NMD; 3'-5' nonsense-mediated decay; 3'-5' nonsense-mediated mRNA decay; nuclear-transcribed mRNA breakdown, 3'-5' exonucleolytic nonsense-mediated decay; nuclear-transcribed mRNA catabolism, 3'-5' exonucleolytic nonsense-mediated decay; nuclear-transcribed mRNA degradation, 3'-5' exonucleolytic nonsense-mediated decay
Parent terms: is a nuclear-transcribed mRNA catabolic process, nonsense-mediated decay
